Cell type: CD8+T suppressor cell, Spleen
Species: Mus musculus
Database: CellMarker 2.0
Papers: Alloactivation of Na ve CD4+CD8 CD25+T Regulatory Cells: Expression of CD8α Identifies Potent Suppressor Cells That Can Promote Transplant Tolerance Induction. Frontiers in immunology 2019 (PMID 31681288)
Tissue: Spleen
Condition: normal

Marker genes (1):
- I-J: experiment (PMID 31681288)
